Therapeutic Target Database, clinical trial target

Drugs by highest clinical status
Phase 2: PX-12 (inhibitor)
Investigative: Cacodylate Ion (inhibitor); Acetate Ion (inhibitor)

Function: Plays a role in the reversible S-nitrosylation of cysteine residues in target proteins, and thereby contributes to the response to intracellular nitric oxide. Nitrosylates the active site Cys of CASP3 in response to nitric oxide (NO), and thereby inhibits caspase-3 activity. Induces the FOS/JUN AP-1 DNA-binding activity in ionizing radiation (IR) cells through its oxidation/reduction status and stimulates AP-1 transcriptional activity. Participates in various redox reactions through the reversible oxidation of its active center dithiol to a disulfide and catalyzes dithiol-disulfide exchange reactions.
Synonyms: Trx; TRX1; TRDX; Surface-associated sulphydryl protein; Surface associated sulphydryl protein; SASP; ATL-derived factor; ADF
Gene: TXN
Target: Thioredoxin (TXN)
